Gene set: H3K9me3 G1E mm9 (part 2 of 2)
Species: Mus musculus
Database: Enrichr library ENCODE Histone Modifications 2015
Set type: genes marked by a histone modification in a cell type, from ChIP-seq
Resource: http://genome.ucsc.edu/ENCODE/downloads.html

Genes, continued:
Opn5, D430019H16Rik, Rian, Ankrd34c, Dock10, Ces1a, Foxd2, 9530080O11Rik, Mir495, Ascl4, Tekt3, Mb21d2, Bco1, Mir3071, Tmed9, Ntng1, Vangl1, Wwc1, Fmo9, Tunar, E030025P04Rik, Nefl, Gm3002, Shank3, Cadps2,
Ajm1, Cnr1, Bfsp2, Cpeb1, Fgfr1, Pramel25, Cyp46a1, Ang5, Ifi44l, Btbd35f3, Ppp1r26, Dnah9, Fzd8, Sox13, Mir759, Zmiz1, Prr23a3, Cyp21a1, Kcnk3, Macroh2a3, Kcnab2, Or4d6, Sult2a4, D630039A03Rik, Spats2l,
Prkcb, Or4b1c, Fmo13, Gm8709, Mrln, Or10j3, Lrtm1, Pard3b, Kcnmb1, Nkain2, Gm13546, Igbp1b, Guca1b, Rnf157, Map3k9, Ackr1, 4933432G23Rik, Gabra5, C130083M11Rik, Krt9, Elavl2, Gm4265, Epb41l2, Plxnb1, Pcolce2,
Snhg14, Fgf14, Igf2r, Sgcb, Klrb1f, Nr2f1, Sycn, Gm13290, Celrr, Tlr4, 4930529C04Rik, Rbmxl2, Mrgpra4, Pdzrn4, Arl4c, Cmklr1, Rgs7, Taf7l2, Mdga2, Htr6, Pnpla5, Frmd3, Htr7, Lin7a, Heatr5a,
9530091C08Rik, Trim17, Epcam, Pou4f3, Glrb, Cilp2, Gkap1, Fam222a, Dock5, Pfn2, Gad2, Bok, Rasal2, Slc22a15, Ambp, Ephb3, Serpinb3b, Apoh, Gpr150, 4933408N05Rik, Adgrl3, Ank1, LOC100861615, Nr4a1, Rtp1,
Gm13283, Man1a, Jun, Vmn1r88, Cyp2d12, Bmper, Zfp202, Kif12, Gm13289, Slco4c1, Sprr2b, Scgb1b3, Gdf10, 9030624G23Rik, Vmn2r44, Ate1, Pcdha4b, Phlda2, Ncam2, Zfp280d, Lrp11, Ago4, Gm13629, 1700065J18Rik, Igfbp1,
Krtap3-2, H2-Q5, Plxnd1, Hspa1b, Adamts7, Lce1f, Hapln4, Nckap5, Kcnh7, 1700049L16Rik, Pax1, Pramel7, Tgfb2, Zfp882, Kdm3b, Chl1, Lypd2, Hpgd, Slc30a3, Kif2b, H2bc27, Zfp503, Cd300e, Duxbl1, Cecr2,
Ccer1, Mepe, Nicol1, Naa11, Creb5, Cdh2, Ptprd, Gxylt2, Krtap9-5, Gm9899, Gm3317, Neurod2, Bglap3, Sp140l1, Fam187b, Foxl3, Mical2, Tmem178, Nr2e1, Krtap9-3, H2-M3, Cyria, Pax9, Vwa5b1, Pabpc4l,
Gm9926, Krtap6-3, Slc25a29, Ccdc177, Bdnf, Rgl1, Sorl1, Kcnj2, Tesc, Foxi1, Ptpn9, Gm9767, H2-Q4, Gramd1b, Phgdh, Slco6b1, Mir1193, 6030466F02Rik, Des, Gnaz, Scgb1b29, Cyp2j11, BC107364, 6430548M08Rik, Shisa2,
Notum, Prr23a2, Gata3os, Slc14a2, Dact1, Zfp985, Pxdc1, G630055G22Rik, Dscam, Gcgr, Igfbp3, Alk, Adamts2, Msrb3, Gfra1, 4930434J06Rik, Grin2c, Hoxd1, Or10ag60, Zfp772, Zfp991, Krtap4-2, Pcdha4, Usp35, Pcdhgb6,
Pde4dip, Slc18a3, Zfp474, Tdpoz7, Zfp697, Gm20110, Kpna1, Socs1, Pakap, Abtb3, Pcsk2os2, Alyreffm14, Tmem243, Acot4, Acot5, Cntnap5a, Dbx1, Nalf1, Gm17769, Naa38, Cartpt, Tmeff2, Emx2, Sfrp2, Krtap9-22,
Npy2r, Fv1, Peg10, Best1, Megf6, Hoxa13, Krtap9-21, Nudt16, Scn5a, Lhfpl7, 9430021M05Rik, Pcdha3, Tpbg, Xdh, Cebpa, 9230105E05Rik, Epop, Clcn4, 2310065F04Rik, Mup1, Hmx3, Hpn, Fam13c, Grm3, Elf2,
Slc35g2, H4c18, Ttl, Ube2d2b, Clec14a, Krtap6-5, Tenm3, Gcnt4, Tcte2, Prkd3, 2700054A10Rik, Gm14692, Dock2, BB014433, Nyap2, 1700010J16Rik, Lratd2, Kitl, Kcnc1, Tmem270, Wnt4, Gpc2, Col26a1, Gfod1, Rab6b,
Eomes, Crnn, Pvt1, Tbx2, Mup19, Zfp532, Enox1, Pfn3, Msx3, Msi1, Mir329, Sash1, D430036J16Rik, Ubtd2, 4930478L05Rik, Klf14, Rims4, Parva, Neurog2, 4933417G07Rik, Spout1, Etv1, Ranbp17, 5430428K19Rik, Entrep2,
Npas2, Actn1, Prr23a1, Pdpn, Cdkn2a, Krtap4-16, Grik1, Ttll3, Cobll1, N4bp2l1, Hapln2, Tcp10b, Pim3, Mup8, Frem2, Mme, Shisal1, Sema7a, G630093K05Rik, Paqr9, Or12d12, Mir181a-1, Ptprg, Prr16, Adgrb2,
Nmnat2, Nr0b1, 9330158H04Rik, Celsr3, Clstn2, Src, Krtap2-4, 1700034K08Rik, Cd300ld5, L1td1, Kcnk13, Hivep3, Serpina10, Rasd2, S100a11, Dab1, Lamp5, Ptgfr, Or5p1, Acot6, Prr5, Orai2, Doc2b, Fjx1, Mup12,
Lrp3, Zfp981, Kif2a, Gm3230, Slain1os, Krtap2-20, 4732490B19Rik, Zfp980, Klhl3, Rps6ka2, Sult4a1, Itgbl1, Farp1, Ttc39b, Smad7, Agap2, Stambpl1, Adra1d, Fhad1os1, Kcnmb4, Adamts16, Kif3a, Prr18, Acot3, Rusc2,
Atf7ip, Tapbp, Fam234b, Gm1587, Ccno, Afap1l2, Rpp25, 4931419H13Rik, Vrk1, Peg13, Eeig2, 4930520P13Rik, Pank1, Rnf217, 2900026A02Rik, Mir539, Gm13278, Pld5, Tcl1, Med12l, Mir483, Or4b13, Npbwr1, Cpne4, Zar1,
Fam135a, Gm10677, Plcl1, Sh2b2, Satb2, Obox1, Stxbp3-ps, Gap43, Ndufa13, Fnbp1l, Foxq1, Eif2b5, Krt2, Erc2, Mup17, 1700001F09Rik, Fli1, Sh3gl3, Foxl2os, Gprin1, Dach1, Fmnl1, Minar2, Zfp974, Ccdc149,
Hs3st3a1, Miip, Ajap1, Nectin3, Scn3b, Nags, A330009N23Rik, Zfp268, Trnp1, Mapk10, Serpina3c, Gp5, Tspan11, Mup11, Ankrd9, Arhgef16, 2210409D07Rik, Fign, Rbp3, Plek2, Snord123, Glt1d1, Isyna1, Hapstr2, Trim80,
C2cd4c, Grid2, Pzp2, Bcl11b, Proser2, Neurog1, Brinp3, Itprip, Sox5os3, Gm12530, Map1b, Enpp4, Dynlrb2, Ttll9, Musk, Foxred2, Hsd17b2, Fgf8, Plcb4, Rnf225, Trim67, Mal2, Gm2a, 2310079G19Rik, Ica1l,
AIM1, Or10al4, Zfp976, Rgs2, Mterf1a, Sgo2b, Mup10, 1700097N02Rik, Adcy2, Elmo1, Kcnb1, Gm10375, Fndc10, Dmrta1, Gabra4, 4930470H14Rik, Kcnq3, Mir1897, Cntnap5c, Fbn2, Foxd4, Speer2, Ccl11, 4930578E11Rik, Sec14l1,
Dgki, Tfap2d, Sowahb, 4930449E01Rik, Dpp10, Sel1l3, Masp1, Trim47, Tbx3os1, 3100003L05Rik, Lsr, Gnai1, Pou3f3, Cdc42bpb, Msantd5f8, Ccdc121rt2, Fgf5, Cyp3a16, Dock3, Krtap9-1, Ism1, Sprr4, Gabrg1, Flt1, Pcdh9,
Gm20611, Tcl1b3, Tll1, A530065N20Rik, Ica1, Vmn2r11, Crygf, Ctsll3, Cfap58, 4933440J02Rik, Cacna1a, Scmh1, Mir219a-1, Pnpla3, Kcnj3, Kcna4, Usp51, Nxnl2, Cep170b, Setdb1, Gm20268, Dpyd, Usp29, Acp3, Or10g9,
Lyzl4, Cytip, Or10u3, Sncb, Sox2, Cts3, Kcnc3, 4930452N14Rik, Dscc1, Gm7609, Lrrtm1, Tlx2, Stag3, Enpep, Mir101c, Il1rap, Nptx1, Dlgap2, Hes5, Mllt1, Pam, Gria1, Or5p6, Kif26b, Gm2897,
Mup2, Alx3, Cd300ld4, Mtap, Bglap2, Slc12a5, Radil, Zfp354c, Gm8096, Jam3, Kctd8, Pax3, Dnaja4, Tdpoz3, Crip2, Gm10377, Six2, Lce1b, Ralgps2, Snap25, Spin2-ps1, Abracl, Zbtb10, G6pd2, Frem1,
Arhgef26, Lrrn1, Syt1, Myh8, Cacna1h, Ripk4, Ptpro, Bmp3, Ptprr, Ttc34, Elfn1, Adam12, Or10d5, Trim62, Necap2, Ankrd44, Hoxd8, Mir3072, 4930401C15Rik, Gm16701, Sp9, Slc25a38, Gml, Nfatc2, Ovol1,
Vstm2l, Or5v1b, Gm2762, Or14j8, Setbp1, Ltbp1, Hs3st3b1, Tnrc18, Or4c3, Slc26a10, Atf1, Jag2, Scn1b, Bccip, E030030I06Rik, Stk32b, A330093E20Rik, Adam7, Zfp518a, Fermt2, Slitrk1, Jsrp1, Zfp600, Dgkb, Cacng5,
Khdrbs3, Cldn7, Phlpp1, Mir488, Myf6, Ptpn20, Dcaf12l1, Tsga8, Zfp180, Nrg1, Raph1, Fscn1, Gm16551, Pcdha5, Igf1r, 0610009L18Rik, Krt72, Epha7, Sox7, Nefm, Gm20172, Pdcd7, Podxl2, Tmem181a, Fam177a2,
Cxcl14, A530016L24Rik, Nectin1, Fam234a, Epsti1, Jakmip3, Selenon, Isl1, Kcnd3, Gata6, Gykl1, Macc1, Gm266, 5430440P10Rik, Antxrl, Klrb1-ps1, Pcdhgb7, Or4k52, Cfap73, Serpinb3c, Ptprt, Tcfl5, Tas2r134, Scgb1b20, Arhgap29,
Cytl1, Micu2, Tff2, Ankrd63, Rhobtb1, Maneal, Syt10, Ntrk3, Fam240b, Rassf3, Ptchd1, Bhlhe40, Gm826, Gm3558, 2610524H06Rik, Gpc1, Slc15a5, Gm5477, Or5d38, Crtac1, Pbp2, Map2, Mtnr1a, Irak3, 4930432J09Rik,
Actg1, Insm2, Pcdh15, Asic1, Rtn1, 1700060C16Rik, Btbd35f16, Cd96, Gm5577, Pcsk6, 4933421I07Rik, Akap11, Gabrb3, Dock9, Maea, Nsd1, Zdbf2, C1ql1, Cyp3a44, Susd3, Lmo3, BC061237, Serpina6, Il9, Runx2,
Lyplal1, Fgf2, Ppm1e, Kcnq2, Scn7a, Lypd6, Cyp2j13, Morc2a, Adgrf2, Flrt3, Neto1, Arhgap18, Dap, Or4c3d, Flnc, 4930546C10Rik, Scgb1b30, Tnxb, Zfp711, Zfp668, Gm20750, Wdr5b, Klf4, 4930519F24Rik, A330070K13Rik,
Ccna1, D730001G18RIK, A730020E08Rik, Klrg2, Or4c126, Gm10649, Ppargc1a, Snord116, 1700101O22Rik, 4933404O12Rik, Krt7, Acss3, F2rl1, Ccn1, Themis3, Galnt6, Zfp646, Pla2g7, 2410021H03Rik, Zdhhc25, Marveld1, Vav3, Zfyve28, Asxl3, Mir376b,
4930433N12Rik, Gm15910, Ptprs, Trhde, Lgi2, Dlgap3, Ppfia2, Galr3, Grm8, Gm10248, C87977, Krt40, Krtap19-5, Myo1b, Fam135b, Pxylp1, Slc30a2, Btbd35f4, Magi1, Npr1, Grb10, Mir1251, Ggn, Rab39a, Uggt2,
Clmp, Dclk1, 4933402J07Rik, Snurf, Cebpd, Fzd2, Cyp2u1, Wrap73, Mir300, Sgms2, Tdpoz4, Ccdc30, Pcdhga12, Taf7l, Mab21l1, Ccl12, Macrod2, Or2i1, Khdrbs2, Adcy9, Umodl1, Dlgap4, Hykk, Rprl1, Scnn1a,
AI848285, 4930488L21Rik, Bmp8a, Chst2, Nfkb1, Btbd35f18, Tcim, Rasef, E330011O21Rik, Cntnap4, Pramel16, Or5p62, Peg3, Mir124a-3, Slc25a31, Scn8a, H4c17, Adgrf5, Adam6a, Map6, Tgif1, Or2ah1, Mir341, Kcna7, C130021I20Rik,
Hcn1, Zfp534, Pdgfc, Hmx2, Slc38a1, Myo18b, Adcy8, Barhl1, Zfp987, Zfp354b, Ccdc172, Spon1, Tmem200c, Trabd2b, Tent5a, F3, Cd300ld, Mdga1, Tas2r114, Bend7, Agpat3, Fam110d, 4930533P14Rik, Spock3, Tafa2,
Nell2, Slc35f1, Cyp2j6, Jph1, Cmtm1, Dnajc6, Mafb, Peg12, Limch1, Plcb1, Catsperg2, Stac2, Cypt12, Sim2, Il22b, Itga3, Shc3, B230216N24Rik, Pcdhb1, Bcl6, Cdk4, Fbp1, Gpr26, Dnmt3a, Hoxa5,
Or5p5, Gm20757, Ofcc1, Colec12, Bdkrb2, Foxd2os, Or5p67, Krtap22-2, Zfp648, Slc16a14, Kplce, Itm2c, Jdp2, Cpne5, Rnf186, 4933424G06Rik, Serpine2, Or5ac15, Hs3st2, 9430014N10Rik, Gm6249, Serpina9, 4933400L20Rik, Lacc1, Akap6,
Cst12, Ctnnd2, Rxra, Vwa5b2, Pramel15, Lrrc7, Slc16a11, Dsel, Cadps, Krtap4-1, Slc16a9, Phpt1, Cd300c, Mir543, Hdgfl1, Skor2, Uchl1, Adgrb3, Prr30, Barx1, Btnl2, Ddah1, Xkr4, Sox1, Foxe3,
Aadacl4fm1, Fbxl21, Bcas1, Wtip, Ky, Zfp618, Gm3604, Krt79, Gm904, Lhx2, Clec2i, Hoxa4, Mir485, Ces2h, Mafa, Unc5b, Nup50l, Nes, Marcks, Klhl22, D630013N20Rik, Camk2d, Reep1, BC061194, Tusc1,
Aadacl4fm2, Pcdha8, 2810025M15Rik, Gm4872, Pramel30, Ccdc122, Id4, Amotl2, Cxxc4, Krtap9-20, Cbln2, Unc93a, D730045A05Rik, Gjd3, Gucy2e, Trim9, 4930556N09Rik, Zfp385b, Ak4, 4930404A05Rik, Gm3488, Sbf2, Or10j27, Mir212, Zfp936,
Krtap6-1, Serpina4-ps1, Bend6, AI317395, Or10al2, Hook1, Ccser1, Sprr2i, Cxadr, Gpr176, Mideas, Rims1, 4930401O10Rik, Tbx15, Qng1, Prob1, Slc35f4, Msantd5f6, Tmem150c, Tdpoz2, Fbxo46, Zfp970, Rpl14, Gm5414, Id2,
Slc5a7, Foxo1, Kbtbd13, Cacna1b, Il1rapl2, Atoh8, Enpp1, Chst4, P3h2, Slc27a6, Dkk3, Tdpoz5, Megf11, Acot2, LOC100043315, Msantd3, Lhcgr, Ccdc90b, Egr3, Sncaip, Bmp7, Gpr139, AI314831, Gm19757, Kbtbd11,
Krtap4-27, Or10j2, Tenm4, Gm10512, Igfbp7, Mir1906-1, Btbd35f10, Mir1895, Pcdha9, H2-Q10, Comp, Arhgap22, Vegfc, AI607873, Preb, Fzd6, Tbc1d2b, Mrpl36, Clip4, Cyp26a1, Cep164, Nell1os, Gng12, Catsper3, Gm10280,
Rab15, Tbx1, Gm19345, Pcdhgb4, Ca10, Gng4, St8sia2, Btbd17, Ctnna2, 9130015L21Rik, Gm13889, Rhoq, Tcl1b1, Tpbpb, Hrk, Wnk2, Tex53, Lce3a, Ncor2, Tpbpa, Gm11166, Pantr1, Sgpl1, 1700028I16Rik, Krtap13-20,
4930428E07Rik, 9130024F11Rik, Dysf, Lynx1, Tmem185b, Gpr20, Smarcad1, Gm13288, Pcdh20, Chat, Gm16793, Eddm13, Gm13710, Gprc5c, Otud1, Msantd5f9, Sez6, Wdr72, Lactb2, Macir, Amer3, Gm16063, Sdr42e1, Fbxo27, Rasip1,
AY761185, Cdc14b, Kazn, Zfp997, 2810459M11Rik, Gm3500, Celsr2, Depp1, Gm20063, Pparg, Gm10409, 4933406K04Rik, Mir153, Gas6, Reg3b, Cacng3, Yap1, Cimap1b, Fmn2, Atosa, Kl, Parvb, 1700092E19Rik, St8sia5, Mapk8ip1,
Rgs9, Scarf2, 2610316D01Rik, Rspo1, Pnliprp1, Cables1, Rn4.5s, Smc1b, Pde4b, Scgb1b24, Tspan8, Hoxa7, Tmeff1, Mgat5b, Bhlhe41, Zic2, Tcf7l1, Pabpc6, Dennd3, Fam184a, Gm2848, Insyn2a, Ppp2r2b, Ppm1h, Mup21,
Btbd35f12, Gucy1b1, Eif4e3, Rbpms2, Gm815, Enc1, Rassf5, Kcng1, Kcng3, Mup5, Ppp2r3a, 1700013H16Rik, Nalcn, Slc45a3, Mir453, Dnajb8, 4930590L20Rik, Alkal2, Gad1, Kif26a, Prkaa2, Cdv3, Gm7538, B930018H19Rik, Kcnk1,
Crnde, Gm10190, 1700092K14Rik, Fam174c, Syde2, Mapk8ip2, Krtap19-9b, Vsx2, Tafa1, Epha3, H2-Q6, Ckb, Scgb2b2, Susd4, Slc6a15, Krt39, Crhr1, Adrb3, Tpd52, Nrp2, Adamts17, Gpr39, Pogk, H1f10, Dusp4,
Hspa12a, Mir496a, Prop1, Krt23, Mir692-1, Or5p56, Nkx2-4, Gm12633, Mif, 1110032F04Rik, Vmn1r175, Btbd35f23, Ddx43, 4921531P14Rik, Nudt10, Miat, Krt80, Cplx2, Aldoart1, Sdk1, 2900097C17RIK, Grin2a, Sphkap, Slc22a13, Gdf7,
H2ac20, Prex1, Alyreffm13, Ina, 1700056E22Rik, Gjc1, Gramd1a, H2-K1, Krt5, 4930474M22Rik, 4930529K09Rik, A830019L24Rik, Mgat4e, H2-Q7, MIR193, Airn, Fst, Olfm4, Hspb1, Cbln1os, Nutm2, Rnf26, Btbd16, Gm2381, BC061212,
Gm11837, Fbn1, 4930519G04Rik, Mir132, Mir1941, Gbp10, Msx2, Igf2os, Mrgpra3, Lmx1b, Bend4, Pdxk-ps, Tcl1b4, Drd3, Sorbs2, Or2y7, H2-Ab1, Or8k53, Reg3g, Gm13277, Clic5, Adgrf4, Gm13272, Vax1, Tfap2c,
Bhlhe22, BC048507, Vipr1, Irx6, Rnf207, Cdkn1c, Snhg20, Epha5, H19, Or9g10, 4930429D17Rik, TMEM28, Krtap4-8, Mreg, Zfp68, Grm5, Senp6, Map9, BC055402, Gm10406, Zic3, Grin2d, Mir330, Ugt8a, Tgfbr3,
Ptprn2, Sh3bp4, Mtcl2, Prkar2a, Or12d17, Scrt1, Cdx2, Foxg1, 4930467D21Rik, Gdf15, Pcdha7, Kif21a, Nudt16l2, Glra1, Gml2, 9430083A17Rik, Scn1a, 1810014B01Rik, 2610016A17Rik, Emx2os, 4930533B01Rik, Cldn34c1, Nr2f1os, Kif13a, Rbm46os,
1500012K07Rik, Epb41l3, Six3, C630031E19Rik, Alx1, Csrnp3, Adgrl2, Tubb6, Dock8, Gm13544, Shisa3, Ang3, Galnt13, 2700046A07Rik, Cep112, Ascl5, Oog3, Cgnl1, 1700009N14Rik, Tmem200a, Zfp536, 4933405O20Rik, Pgcka1, Kirrel3, Rnf227,
Gm5468, Prlhr, Vgll3, Slc34a2, Arhgap28, Smgc, Galnt5, Nell1, Plbd1, Gm5476, Or1ad8, Tmem200b, Ccdc125, Cdh8, Lce1k, Tigd5, Morf4l1-ps1, Gabra2, Samd5, Prlh, Efcc1, Amer2, Slc38a4, Or5p4, Mbd1,
Spsb4, H2ac21, Alyreffm10, Bnc2, Myt1l, Gsto2, Klc3, Unc79, Lingo2, Gm11240, Hsd3b6, Nwd2, Cacna1s, Sema5a, Hivep2, Pink1, Nnat, Igsf11, Or1x2, Fgd4, Serpina3k, Lrrc4c, Cdc50b, Prf1, Evc2,
Bmpr1a, Amh, Tmprss12, Znf41-ps, Ptgdr2, Mir26b, Slc7a2, Ebf4, Hsf4
